Organism: Homo sapiens
Source: Enrichr library DepMap WG CRISPR Screens Broad CellLines 2019
Set type: genes whose CRISPR knockout reduces the fitness of a cancer cell line
Resource: https://depmap.org/

Genes (305):
ARMC5, ZNF629, MRPL24, COA6, CEP135, ARF6, COQ7, PTDSS1, OR7G2, CYP4F11, TXN2, NARS2, BRPF1, ATOX1, PITRM1, CCDC74B, RNF115, STN1, UBE2Z, GATAD2A, MRM2, UCN, PILRB, SOX15, NDUFAF4,
CTU1, ACD, SPATA13, CS, SNRPB2, COX19, MIMS1, SNRPA, NPIPB6, NDUFA9, FOXRED1, UTP6, NDUFV2, PRAMEF17, RPL13A, DDX19B, H2AC18, NDUFAF1, PHF23, GPR61, ASH2L, DENND2C, SOX10, AIMP2, NDUFB3,
SCAF4, PHKG1, PILRA, ZNHIT1, GPI, KCNA10, DPPA2, TAF4, CCDC51, COQ5, LCMT1, MOK, XRCC1, NOA1, NDUFB5, KMT2D, SLC25A28, CIT, LIG3, DHRS4, FASTKD4, DDX28, GOT2, CNTNAP3B, KRT6A,
GTPBP1, ECSIT, NDUFS3, KCNC1, NDUFA10, SLC4A5, CCDC144A, TBP, MCAT, ANKRD11, NAT16, KXD1, DLX5, SYPL2, CYFIP1, GATB, POLG, GTPBP10, RANBP1, KGD4, ECHS1, CARS2, PABIR1, WDR48, ASF1A,
RAD1, RBX1, ZGRF1, GTF3C3, ATP5F1A, PHIP, TXNDC17, NME6, DACT3, VPS45, SREBF1, PTCD1, EPS8L3, FUS, MRPS28, COX10, NSRP1, PEX1, SLC25A13, GPAT2, ITIH4, NPIPA5, INPP5K, ARMC6, NDUFS1,
VOPP1, DHX38, ACLY, NDUFB7, GABPB1, MPV17L2, OGDH, OXSM, ABT1, SCO1, KCND3, TBL2, CTNNB1, KRAS, COXFA4, RTKN, OR4N2, NDUFAF5, LIG1, DARS2, UBE2C, LSM10, MTG1, CWC25, RBM5,
POTEJ, ABCG1, TMEM127, PDE12, GTF2F1, IBA57, MRPL58, WHAMM, SDHAF1, KIF20A, NDUFS7, TIMM17A, CCP110, UQCR10, CDK4, MRPS30, VDAC2, TPST1, CEP97, TAF5L, WDR83, NDUFV1, CRAMP1, PLPPR5, CSDE1,
CCDC107, POLR2M, MARCHF5, ATOSB, CPAMD8, ADNP, MRPL1, TRMT10C, CYB5R4, TBX3, TOMM70, OVGP1, DNAJA1, ATP5PD, NFKBIB, OPA1, EP300, DPH1, BHLHA15, LARP1, BPTF, HERC2, LCE1E, POLR1G, ARHGAP23,
ZNF658, TADA1, FBXL18, MRPL48, FANCF, COA3, FECH, MRPL30, BET1, GEMIN2, MTMR3, ACACA, NAGLU, MRPL46, TIMMDC1, SZT2, PDCD6IP, MRPL23, AGFG2, CLDN7, MTERF3, SAP130, RHOT2, FIMP1, TFB1M,
COX11, NAA40, GATC, ACHE, GOLGA6L6, CPAP, HS6ST1, ELMOD3, LIN54, MRPL51, NDUFB9, WARS2, OGFR, RHEB, MRPS2, ATP5MG, ATP5PO, GIGYF1, AHCYL1, DGKZ, COX6B1, PALB2, SLC1A5, PCIF1, HMBS,
TEFM, BCL2L2, RPUSD4, APOC1, NUFIP1, VPS72, PRODH, TAF3, ACSL3, ACAD9, MYG1, SMAD6, RTN2, DLST, USE1, NSUN4, IRX3, NBPF15, NDUFC2, RPUSD3, NDUFB2, HIGD2A, SPDYE1, LENG1, MRM3,
BRAT1, GTF2H2, HOMER3, SBK1, GSTM3, PSRC1, PNISR, CHTOP, NXT1, HSD3B1, ZEB2, STRN4, NDUFS8, SGCE, KCNIP3, MECR, UQCC1, MRPL47, ESRRA, ATXN7L3, YPEL3, ATP5PF, CCDC12, CDK12, KRTAP4-7,
CENPP, TRIM49C, OVCA2, SYNCRIP, MTRF1L

Gene list: SNU-398
